Organism: Danio rerio
Source: ZFIN single-gene phenotypes, by affected structure or process
Aspect: biological process

Genes whose perturbation gives this phenotype (1):
- plk4 (polo-like kinase 4 (Drosophila)): (disrupted) AB/TU + MO2-plk4 + MO3-plk4 ZDB-PUB-170214-276

Further genes annotated to more specific terms (39):
- antxr2a (ANTXR cell adhesion molecule 2a)
- aurka (aurora kinase A)
- birc5b (baculoviral IAP repeat containing 5b)
- bmb (brambleberry)
- cdc6
- cdh2 (cadherin 2, type 1, N-cadherin (neuronal))
- cdk5rap3 (CDK5 regulatory subunit associated protein 3)
- cenph (centromere protein H)
- cenpt (centromere protein T)
- cetn4 (centrin 4)
- cfy
- dctn2 (dynactin subunit 2)
- depdc1b (DEP domain containing 1B)
- diaph2 (diaphanous related formin 2)
- dync1li2 (dynein, cytoplasmic 1, light intermediate chain 2)
- esco2 (establishment of sister chromatid cohesion N-acetyltransferase 2)
- espl1 (extra spindle pole bodies like 1, separase)
- ewsr1a (EWS RNA binding protein 1a)
- gcna (germ cell nuclear acidic peptidase)
- ift88 (intraflagellar transport 88 homolog)
- llgl1 (LLGL scribble cell polarity complex component 1)
- mybl2b (MYB proto-oncogene like 2b)
- ncapg (non-SMC condensin I complex, subunit G)
- odad3 (outer dynein arm docking complex subunit 3)
- pals1a (protein associated with LIN7 1, MAGUK p55 family member a)
- pdcd2 (programmed cell death 2)
- plk1 (polo-like kinase 1 (Drosophila))
- prickle1a (prickle homolog 1a)
- racgap1 (Rac GTPase activating protein 1)
- rack1 (receptor for activated C kinase 1)
- rb1 (retinoblastoma 1)
- rhoab (ras homolog gene family, member Ab)
- rnu12 (RNA, U12 small nuclear)
- sass6 (SAS-6 centriolar assembly protein)
- scrib (scribble planar cell polarity protein)
- stil (STIL centriolar assembly protein)
- vangl2 (VANGL planar cell polarity protein 2)
- wdr36 (WD repeat domain 36)
- wtip (WT1 interacting protein)

Phenotype: mitotic cell cycle process
A process that is part of the mitotic cell cycle.
Identifier: GO:1903047
Parent terms: is a cell cycle process; part of mitotic cell cycle
Child terms with annotated genes: mitotic spindle elongation (1); mitotic sister chromatid segregation (9); mitotic cytokinesis (1); mitotic chromosome movement towards spindle pole (2); mitotic metaphase chromosome alignment (5); mitotic cell cycle checkpoint signaling (2); mitotic centrosome separation (2); mitotic cell cycle phase transition (10); mitotic spindle midzone assembly (1); mitotic sister chromatid separation (2); karyomere membrane fusion (1); mitotic nuclear membrane organization (1); mitotic nuclear division (18); microtubule cytoskeleton organization involved in mitosis (18)
